Organism: Mus musculus
Source: Gene Ontology annotations
Aspect: biological process
Further genes annotated only to more specific terms: 372
Evidence codes: IBA biological aspect of ancestor; IC inferred by curator; IDA direct assay; IEA electronic annotation; IEP expression pattern; IGI genetic interaction; IMP mutant phenotype; ISO sequence orthology; ISS sequence or structural similarity; NAS non-traceable author statement; TAS traceable author statement

Genes annotated directly (82):
- Igtp (interferon gamma induced GTPase): involved in, IMP PMID:10639151; IMP PMID:11500431; IBA; ISO
- Defb8 (defensin beta 8): involved in, IMP
- Bst2 (bone marrow stromal cell antigen 2): involved in, IMP PMID:21919738; IBA; ISO
- Tlr3 (toll-like receptor 3): involved in, IDA PMID:15356140; IEA
- Traf2 (TNF receptor-associated factor 2): acts upstream of positive effect, ISO
- Ifnl3 (interferon lambda 3): acts upstream of or within, IDA PMID:16751416 | involved in, IBA
- Trex1 (three prime repair exonuclease 1): acts upstream of or within, IMP PMID:23160154
- Defb30 (defensin beta 30): involved in, IEA; IBA
- Spon2 (spondin 2, extracellular matrix protein): acts upstream of or within, IMP PMID:14691481
- Vnn1 (vanin 1): involved in, IDA PMID:14966568
- Cyba (cytochrome b-245, alpha polypeptide): involved in, IMP PMID:28351984; IBA; IEA; ISO
- Bpifa1 (BPI fold containing family A, member 1): involved in, IMP PMID:23499554; IBA; IEA; ISO
- Ripk2 (receptor (TNFRSF)-interacting serine-threonine kinase 2): involved in, IMP PMID:21469090; IBA; IEA; ISO
- Nlrp9b (NLR family, pyrin domain containing 9B): involved in, IMP PMID:28636595
- Ifih1 (interferon induced with helicase C domain 1): involved in, IMP PMID:17942531; ISO
- Clec5a (C-type lectin domain family 5, member a): involved in, IDA PMID:19074552; IBA; IEA; ISO
- Rab2b (RAB2B, member RAS oncogene family): involved in, IDA PMID:28930687
- Tlr9 (toll-like receptor 9): involved in, IDA PMID:15356140
- Clec4d (C-type lectin domain family 4, member d): acts upstream of or within, IMP PMID:23602766
- Tnfsf4 (tumor necrosis factor (ligand) superfamily, member 4): involved in, NAS PMID:20844189
- Mfhas1 (malignant fibrous histiocytoma amplified sequence 1): involved in, IMP PMID:26599367; ISS; IBA; IEA; 1 more
- Il1rl2 (interleukin 1 receptor-like 2): acts upstream of or within, IMP PMID:33087566
- Cybc1 (cytochrome b 245 chaperone 1): involved in, IMP PMID:28351984; IEA; ISO
- Gm17416 (predicted gene, 17416): involved in, IEA; IBA
- Mavs (mitochondrial antiviral signaling protein): acts upstream of positive effect, ISO | involved in, ISS; ISO
- Camp (cathelicidin antimicrobial peptide): involved in, IMP (occurs in zone of skin) PMID:17012259; IBA; ISO
- Atg9a (autophagy related 9A): acts upstream of or within, IMP (occurs in fibroblast) PMID:19926846
- Defb1 (defensin beta 1): involved in, IMP PMID:12010999
- Clec4e (C-type lectin domain family 4, member e): acts upstream of or within, IMP PMID:23602766 | involved in, IDA PMID:20008526
- Fosl2 (fos-like antigen 2): acts upstream of or within, IMP PMID:30181393
- Lcn2 (lipocalin 2): involved in, IMP PMID:16446425
- Pld4 (phospholipase D family member 4): involved in, IMP PMID:30111894; IEA; ISO
- Irgm1 (immunity-related GTPase family M member 1): involved in, IDA PMID:19620982; IBA; ISO
- Syk (spleen tyrosine kinase): involved in, IMP PMID:15845454
- Trem2 (triggering receptor expressed on myeloid cells 2): involved in, IC PMID:12847223
- Tlr2 (toll-like receptor 2): involved in, IDA PMID:15356140
- Garin5a (golgi associated RAB2 interactor 5A): involved in, IDA PMID:28930687
- Atg5 (autophagy related 5): acts upstream of or within, IMP PMID:26764600
- Ssc5d (scavenger receptor cysteine rich family, 5 domains): involved in, NAS PMID:21217009
- Fbxo9 (F-box protein 9): acts upstream of or within, IMP PMID:19805818
- Msrb1 (methionine sulfoxide reductase B1): involved in, IMP PMID:23911929
- Rnase6 (ribonuclease, RNase A family, 6): involved in, IDA PMID:25075772; IBA; ISO
- Cx3cr1 (C-X3-C motif chemokine receptor 1): involved in, IC (occurs in microglial cell) PMID:23499256
- Sting1 (stimulator of interferon response cGAMP interactor 1): involved in, IMP PMID:19433799; IMP PMID:19776740; IDA PMID:23910378; ISS; 3 more
- Trim14 (tripartite motif-containing 14): involved in, IEA; IBA; ISO
- Nedd4 (neural precursor cell expressed, developmentally down-regulated 4): acts upstream of positive effect, ISO
- Krt16 (keratin 16): involved in, IMP PMID:24218583
- Ndufs4 (NADH:ubiquinone oxidoreductase core subunit S4): acts upstream of or within, IMP PMID:25652399
- Irf5 (interferon regulatory factor 5): involved in, IDA PMID:15665823
- Ipo7 (importin 7): acts upstream of or within, IMP PMID:19805818
- Atg7 (autophagy related 7): acts upstream of or within, IMP PMID:26764600
- Rb1cc1 (RB1-inducible coiled-coil 1): acts upstream of or within, IMP PMID:26764600
- Tlr13 (toll-like receptor 13): involved in, IDA PMID:22821982; IDA PMID:22896636
- N4bp3 (NEDD4 binding protein 3): acts upstream of positive effect, ISO
- Uba7 (ubiquitin-like modifier activating enzyme 7): acts upstream of or within, ISO | involved in, IBA; IEA; ISO
- Sdhaf4 (succinate dehydrogenase complex assembly factor 4): acts upstream of or within, IMP PMID:19805818
- Clec4n (C-type lectin domain family 4, member n): involved in, IDA PMID:17050534
- Fadd (Fas associated via death domain): involved in, TAS PMID:18309324
- Nqo1 (NAD(P)H dehydrogenase, quinone 1): involved in, IMP PMID:29934320
- Irak1 (interleukin-1 receptor-associated kinase 1): involved in, IEP PMID:16831874; IBA; IEA
- Ube2l6 (ubiquitin-conjugating enzyme E2L 6): acts upstream of or within, ISO | involved in, IEA; ISO
- Fcer1g (Fc receptor, IgE, high affinity I, gamma polypeptide): acts upstream of or within, IMP PMID:23602766 | involved in, IBA
- Epg5 (ectopic P-granules 5 autophagy tethering factor): acts upstream of or within, IMP PMID:26764600
- Bcl10 (B cell leukemia/lymphoma 10): involved in, ISS; IEA
- Slpi (secretory leukocyte peptidase inhibitor): involved in, IMP PMID:18322212; IBA
- Muc19 (mucin 19): acts upstream of or within, IMP PMID:25512380
- Trim28 (tripartite motif-containing 28): acts upstream of or within, IDA PMID:19270682; IGI with Zfp809 PMID:19270682 | involved in, IBA; IEA; ISO
- Zfp809 (zinc finger protein 809): acts upstream of or within, IDA PMID:19270682; IGI with Trim28 PMID:19270682
- U90926 (cDNA sequence U90926): involved in, IMP PMID:36705532
- Lbp (lipopolysaccharide binding protein): involved in, IMP PMID:12932360; IBA
- Alpk1 (alpha-kinase 1): involved in, IMP PMID:30111836; IBA; ISO
- Tifa (TRAF-interacting protein with forkhead-associated domain): involved in, ISS; IBA; IEA; ISO
- Atg14 (autophagy related 14): acts upstream of or within, IMP PMID:26764600
- Cybb (cytochrome b-245, beta polypeptide): involved in, IMP PMID:28351984; IEA; ISO
- Rigi (RNA sensor RIG-I): involved in, IMP PMID:17942531; IEA; ISO
- Defb36 (defensin beta 36): involved in, IEA; IBA
- Ppp1r14bl (protein phosphatase 1, regulatory inhibitor subunit 14B like): acts upstream of or within, IMP PMID:19805818
- Nlrc5 (NLR family, CARD domain containing 5): involved in, IMP PMID:20434986; IEA; ISO
- Clec7a (C-type lectin domain family 7, member a): involved in, IDA PMID:15845454; IBA
- Rnf170 (ring finger protein 170): acts upstream of or within, IMP PMID:31076723
- Malt1 (MALT1 paracaspase): involved in, IEP PMID:16831874; IBA
- Tlr4 (toll-like receptor 4): involved in, IDA PMID:15356140

Genes annotated directly: involved in, IBA; ISO (41):
- Defa16 (defensin, alpha, 16)
- Ang (angiogenin, ribonuclease, RNase A family, 5)
- Defa5 (defensin, alpha, 5)
- Trim35 (tripartite motif-containing 35)
- Defa34 (defensin, alpha, 34)
- Irgm2 (immunity-related GTPase family M member 2)
- Trim27 (tripartite motif-containing 27)
- Ang6 (angiogenin, ribonuclease A family, member 6)
- Defa23 (defensin, alpha, 23)
- Defa30 (defensin, alpha, 30)
- Defa31 (defensin, alpha, 31)
- Defa15 (defensin, alpha, 15)
- Ang2 (angiogenin, ribonuclease A family, member 2)
- Pml (promyelocytic leukemia)
- Defa13 (defensin, alpha, 13)
- Defa11 (defensin, alpha, 11)
- Defa24 (defensin, alpha, 24)
- Trim13 (tripartite motif-containing 13)
- Bpifa5 (BPI fold containing family A, member 5)
- Defa2 (defensin, alpha, 2)
- Ang3 (angiogenin, ribonuclease A family, member 3)
- Defa28 (defensin, alpha, 28)
- Defa10 (defensin, alpha, 10)
- Defa40 (defensin, alpha, 40)
- Adam15 (ADAM metallopeptidase domain 15)
- Trim30a (tripartite motif-containing 30A)
- Ang4 (angiogenin, ribonuclease A family, member 4)
- Trim21 (tripartite motif-containing 21)
- Trim62 (tripartite motif-containing 62)
- Defa14 (defensin, alpha, 14)
- Defa1 (defensin, alpha 1)
- Defa8 (defensin, alpha, 8)
- Defa25 (defensin, alpha, 25)
- Defa7 (defensin, alpha, 7)
- Trim31 (tripartite motif-containing 31)
- Defa26 (defensin, alpha, 26)
- Defa3 (defensin, alpha, 3)
- Ang5 (angiogenin, ribonuclease A family, member 5)
- Ankrd17 (ankyrin repeat domain 17)
- Defa17 (defensin, alpha, 17)
- Defa9 (defensin, alpha, 9)

Genes annotated directly: involved in, IBA (85):
Trim43c Ifnl2 Defa21 Trim60 9930111J21Rik1 Wfdc3 Trim39 Trim44 Trim63 Trim34b Trim7 Shfl Crp Trim12a Wfdc21 Defa-rs2 Gm12185 Trim75 Ankhd1 Wfdc12 Myd88 Triml2 Trim56 Traf6 Wfdc13
Trim40 Defa22 Defa12 Trim17 Trim5 Defa-rs12 Trim54 Trim50 Rfpl4 Defa29 Trim43b Trim30c Ppp1r14b Wfdc18 Tgtp1 Wfdc16 Wfdc2 Trim41 Mptx2 Trim59 Trim10 Wfdc9 Gm5431 Triml1 Trim6
Trim58 F830016B08Rik Wfdc15b Defa35 Relb Trim38 Trim55 Mefv Tgtp2 Wfdc15a Mptx1 Rela Trim43a Rel Trim69 Ly86 Trim30d Trim30b Trim15 Defa-rs10 Lrrd1 Iigp1 Bpi Wfdc11 Trim68
Defa4 Gm4841 Trim34a Trim72 Defa41 Bspry Wap Ecsit Trim12c Defa20

Genes annotated directly: involved in, ISO (19):
Polr3a, Trim8, Trim25, Apol9b, App, Mid2, Vip, Trim11, Ighm, Defa27, Ltf, Npy, Tac1, Trim26, B2m, Apol10a, Ifnb1, Defb19, Apol11a

Genes annotated directly: involved in, ISS; ISO (5):
- Nod2 (nucleotide-binding oligomerization domain containing 2)
- Rnaset2b (ribonuclease T2B)
- Ddx3x (DEAD box helicase 3, X-linked)
- Cyld (CYLD lysine 63 deubiquitinase)
- Rnaset2a (ribonuclease T2A)

Genes annotated directly: involved in, IBA; IEA; ISO (4):
- Rarres2 (retinoic acid receptor responder (tazarotene induced) 2)
- Apcs (amyloid P component, serum)
- Ptx3 (pentraxin related gene)
- Isg15 (ISG15 ubiquitin-like modifier)

Genes annotated directly: involved in, IEA (24):
C2, Defb12, Defb15, Defb18, Defb20, Defb22, Defb23, Defb25, Defb26, Defb28, Defb29, Defb34, Defb35, Defb41, Defb43, Defb45, Irf7, Ly96, Nlrp1a, Nlrp1b, Pglyrp1, Pycard, Ticam1, Traf3

Genes annotated directly: involved in, ISS; IEA; ISO (7):
Tbk1 Otulin Ttc4 Pja2 Pld3 Inava Tlr7

Genes annotated directly: acts upstream of or within, ISO (6):
- Arih2 (ariadne RBR E3 ubiquitin protein ligase 2)
- Cep63 (centrosomal protein 63)
- Cul5 (cullin 5)
- Dtx4 (deltex 4, E3 ubiquitin ligase)
- Rnf7 (ring finger protein 7)
- Ube2f (ubiquitin-conjugating enzyme E2F (putative))

Genes annotated directly: involved in, IEA; ISO (6):
- Defb21 (defensin beta 21)
- Jchain (immunoglobulin joining chain)
- Mbl2 (mannose-binding lectin (protein C) 2)
- Skp2 (S-phase kinase-associated protein 2)
- Trim32 (tripartite motif-containing 32)
- Usp10 (ubiquitin specific peptidase 10)

Shown not to apply (1):
- Nrros (negative regulator of reactive oxygen species): involved in, IDA PMID:29909984

Complexes and other annotated entities (1):
- Sting complex: involved in, IDA PMID:23910378

GO term: innate immune response
Innate immune responses are defense responses mediated by germline encoded components that directly recognize components of potential pathogens.
Identifier: GO:0045087
Synonyms: innate immunity; nonspecific immune response
Parent terms: is a immune response; is a defense response to symbiont
Child terms with annotated genes: complement activation, lectin pathway (17); innate immune response in mucosa (37); natural killer cell mediated immunity (44); natural killer cell activation involved in immune response (31); complement activation, alternative pathway (9); induced systemic resistance (1); response to type I interferon (73); response to type II interferon (138); response to type III interferon (6); host-mediated suppression of symbiont invasion (32); antifungal innate immune response (16); antibacterial innate immune response (31); antiviral innate immune response (120); complement activation, GZMK pathway (13)
